# Diabetes Mellitus, Type 2

Organism: Homo sapiens
Source: Harmonizome dataset dbGAP Gene-Trait Associations
Set type: trait
Association: gene-trait associations curated from genetic association studies
Measurement: genetic association by data aggregation from genome-wide association and other genetic association studies

Genes (86):
ARAP1, MADD, TCF7L2, KCNQ1, PCSK1, CDKAL1, MAEA, SLC30A8, FTO, IGF2BP2, GLIS3, JAZF1, AP3S2, KCNJ11, HMG20A, PRC1, ZFAND3, HNF4A, PTPRD, TP53INP1, THADA, SRR, SGSM2, RPSAP52, TYK2,
ANK1, WFS1, PEPD, OASL, KCNK16, KCNK17, SDHAF4, ST6GAL1, VPS26A, NOTCH2, RBMS1, SNX7, CMIP, PCNX2, PDZRN3, CALM2, CDKN2B-AS1, HNF1B, GAS2, PPARG, SORCS2, PALM2AKAP2, STEAP1B, PTPRM, ACHE,
TCERG1L, PCSK2, ABCA4, SYK, HDAC9, SVIP, PEX5L, FGGY, CR2, NRG1, HIGD1C, ACP7, CRTAC1, MARCHF1, LPIN2, TPK1, PLS1, SH3BP4, ARHGAP26, HIPK2, DDOST, CORO1C, RTL1, MAP3K13, VSIG10,
PLB1, PTPRG, PRKCA, CNBD1, ATP8A1, SYNE1, SNHG28, TMEM108, SLC13A1, SETBP1, MAST4
